TBX20 (T-box transcription factor 20)
Homo sapiens, ChEA3, ARCHS4 co-expression library

Content: the 300 genes whose expression follows the factor's most closely across public RNA-seq samples

Co-expressed genes (299):
NEBL MYL7 MYL4 POPDC2 MYOCD PLN MYH6 ALPK2 RYR2 HCN4 SLC8A1 TNNT2 MYBPC3 SMYD1 GJA3 FHOD3 NKX2-5 POPDC1 CTNNA3 HSPB7 TECRL PKP2 FILIP1 UNC45B PALM2AKAP2
LRRC10 SORBS2 EMC10 MYOM1 KIF26B PPP1R12B TNNI3K SLC27A6 GATA4 MYL3 CORIN RBM24 TBX5 CCDC141 MYOZ2 LAMA2 LDB3 SCN5A FBN2 PDLIM5 XPO4 NKX2-6 SPHKAP BMP5 CACNA1C
SYNPO2L PRSS42P MMP15 FHL2 ACTN2 MYH7 CSRP3 CGNL1 TTN TNNC1 SIPA1L2 MYLK3 DOK4 CHRM2 CASQ2 MYO18B TPM1 NPY6RP FABP3 RBM20 NID2 XIRP1 MEF2A TNNI1 ALPK3
GATA6 HAND2 SMAD6 PLEKHA7 JPH2 MTUS2 MLIP DMD ATP2A2 PRSS44P SMPX ANKRD1 PPARGC1A ADPRHL1 BTF3L4P4 ITGB1BP2 SH3BGR ARHGAP42 TNNI3 HRC B4GALNT3 DGKI NPPA TSPAN9 TRIM55
LTBP1 OBSL1 DPP3P2 LGR4 ENTREP1 NUDT4 PGM5 PDK1 SNTA1 PTPN21 KIF13A SVIL ADCY5 RNF207 FREM2 PALLD GATA5 NPPB COL4A5 MYZAP MYL9 CDH2 GAB1 PDE4DIP ADCY6
FRAS1 LRRN4 COL18A1 STYXL2 SPEG ABLIM1 CNN1 PRSS35 SLC4A3 SLC25A4 FLNC SLIT3 FBXL7 ATP2B4 HSPB3 MXRA7 DENND5B LAMB2 MYH7B STRN TGFB2 USP28 UNC5B PLXNA4 HEPH
RNF150 TJP1 PLCXD3 LAPTM4B PRKAA2 EXOC6B ADAMTS9 MYO18A NREP DACT1 LAMC1 ADAMTS19 DPF3 NAV1 MYL2 COL21A1 TMEM65 MCC ITGAV MPDZ TEAD1 ACTC1 PFKP TANC1 AKAP6
MTRNR2L8 CKMT2 HIPK3 OBSCN FZD1 CMYA5 BMP2 MTND1P21 TRIM63 PPP1R13B CORO6 PPP1R3C NEXN MFN2 COL4A2 BAMBI SAMD4A ZNF704 NNT IRX4 RBPMS2 PAM UBR3 RBFOX2 VCAN
SRL RHOBTB3 ATP13A3 PRICKLE1 RHOQ PPFIA4 MICAL3 NAV2 DLC1 TMOD1 LIFR SPTBN1 FITM1 LMOD2 GPRIN3 WNK1 COL4A6 TLN2 MGAT5 DCHS1 UBR4 MAP4 PCDH7 PRSS45P LBH
MYOM2 PTPRD PHLDB2 CLIC4 MRAS MACF1 BMPR2 LAMB1 RBPMS EDNRA MICAL2 PANK3 FREM1 MTRNR2L6 KLHL31 CAP2 SLC41A1 SLMAP DPY19L2P1 PTPRM GJA5 DAG1 USP13 COL22A1 CASZ1
NEURL1B INPP5A GCOM1 MYH10 DENND5A KCNH7 IGSF3 ASB2 PDE3A WDFY3 EPHA7 STRIP2 TMEM245 FBXO40 CRIP2 ANTXR1 UBE2H TEAD3 PPP1R3B STK39 ADGRL2 GPC6 TACC2 HACD1 QKI
PTP4A3 NEK7 NID1 HAND1 SH3PXD2A ADAMTS12 AGL KIF26A IGF2BP1 FERMT2 ADAM23 PABPC4L COL5A1 ANKRD63 CAMK2D MTRNR2L1 CYP2J2 NBAS ITGA9 ZNF106 BMP10 MSRB3 PRDM11 PXDNL
